Organism: Rattus norvegicus
Source: Gene Ontology annotations
Aspect: molecular function
Evidence codes: IBA biological aspect of ancestor; IEA electronic annotation; ISO sequence orthology

Genes annotated directly (2):
- Alkbh8: enables, ISO
- Trmt44: enables, IBA; IEA

Further genes annotated to more specific terms (2):
Trmt2a, Trmt9b

GO term: tRNA (uridine) methyltransferase activity
Catalysis of the transfer of a methyl group from a donor to a uracil residue in a tRNA molecule.
Identifier: GO:0016300
Synonyms: tRNA (uracil) methyltransferase activity
Parent terms: is a tRNA methyltransferase activity
Child terms with annotated genes: tRNA (uracil(54)-C5)-methyltransferase activity, S-adenosyl methionine-dependent (1); tRNA (5-carboxymethyluridine(34)-5-O)-methyltransferase activity (2); tRNA(Ser) (uridine(44)-2'-O-ribose)-methyltransferase activity (1)
